Organism: Homo sapiens
Source: Harmonizome dataset DisGeNET Gene-Disease Associations
Set type: disease
Association: gene-disease associations curated from genetic association studies
Measurement: genetic association by data aggregation from genome-wide association and other genetic association studies

Genes (35):
ACE AGT APOE CABIN1 CCL3L1 CCR5 CXCR3 EIF2AK3 FOXP3 HLA-DQB1 HLA-DRB1 IFNA2 IFNG IFNGR1 IFNL3 IL10 IL22 IL2RA IL4 IL6 ISG20 ITGA2 ITGAM KIR2DL2 KIR2DL3
KIR2DS2 KRAS MTHFR NBAS NT5C1A PAEP RBM45 TGFB1 TLR3 TNF

Set: Recurrent Hepatitis
Link: https://www.disgenet.org/browser/0/1/0/C3887641
